InterPro Predicted Protein Domain Annotations
Organism: Homo sapiens
Source: Harmonizome
Protein domains predicted for gene products based on sequence similarity to known domain signatures

ERCC6L2 (Helicase-associated putative binding domain)
TLR5 (Toll-like receptor 5)
PRPF8 (PROCT domain)
CALY, NSG2, NSG1 (Calcyon neuron-specific vesicular protein)
ADH6 (Alcohol dehydrogenase family, zinc-type, class-V subfamily)
SOX10, SOX8, SOX9 (Sox developmental protein N-terminal)
CSNK2B (Casein kinase II, regulatory subunit, alpha-helical)
PIK3R5, PIK3R6 (Phosphoinositide 3-kinase regulatory subunit 5/6)
CKS1B, CKS2 (Cyclin-dependent kinase, regulatory subunit)
FFAR1, FFAR2, FFAR3 (G protein-coupled receptor 40-related receptor)
PPP2R2A, PPP2R2B, PPP2R2C, PPP2R2D (Protein phosphatase 2A, regulatory subunit PR55, conserved site)
RPTOR (Regulatory associated protein of TOR)
RFXAP (Regulatory factor X-associated protein, RFXANK-binding domain)
MFSD11, UNC93A, UNC93B1 (Ion channel regulatory protein, UNC-93)
DRC1 (Dynein regulatory complex protein 1, C-terminal)
ACO1 (Iron regulatory protein 1)
GPS1, PSMD6 (26S proteasome, regulatory subunit Rpn7)
IRF5 (Interferon regulatory factor 5)
PPP1R12A, PPP1R12B, PPP1R12C (Protein phosphatase 1 regulatory subunit 12A/B, chordates)
CUTA (Nitrogen regulatory PII-like, alpha/beta)
BSCL2 (Adipose-regulatory protein, Seipin)
PPP1R35 (Protein phosphatase 1 regulatory subunit 35, C-terminal)
GCKR (Glucokinase regulatory protein, conserved site)
PARP1, PARP2, PARP3, PARP4 (Poly(ADP-ribose) polymerase, regulatory domain)
ACO1, IREB2 (Aconitate/iron regulatory protein 2)
IRF2BP1, IRF2BP2, IRF2BPL (Interferon regulatory factor 2-binding protein 1 & 2, zinc finger)
PSMD3 (26S proteasome regulatory subunit, C-terminal)
PPP2R2A, PPP2R2B, PPP2R2C, PPP2R2D (Protein phosphatase 2A, regulatory subunit PR55)
ATP6V1B1, ATP6V1B2 (V-type ATP synthase regulatory subunit B/beta)
FAM117A, FAM117B, GLCCI1 (Glucocorticoid-induced transcript 1/FAM117)
